microRNA set: Cargo recognition for clathrin-mediated endocytosis
Species: Homo sapiens
Database: miEAA, miRPathDB Reactome mature

microRNAs (19):
hsa-let-7e-3p, hsa-miR-155-5p, hsa-miR-200a-3p, hsa-miR-2054, hsa-miR-301b-3p, hsa-miR-34a-5p, hsa-miR-3678-3p, hsa-miR-519a-3p, hsa-miR-519b-3p, hsa-miR-519c-3p, hsa-miR-574-3p, hsa-miR-597-3p, hsa-miR-651-3p, hsa-miR-653-5p, hsa-miR-6750-5p, hsa-miR-6784-5p, hsa-miR-6822-5p, hsa-miR-8053, hsa-miR-99a-3p
